Gene list: Enlarged Spleen (MP:0000691)
Species: Mus musculus
Database: Enrichr library KOMP2 Mouse Phenotypes 2022
Set type: genes associated with a phenotype
Resource: https://www.mousephenotype.org/

Genes (360):
Abcg8 Abhd17c Abtb1 Ace2 Acoxl Adamts1 Adrb2 Afdn Agpat5 Aif1l Aim2 Aimp1 Akap13 Anxa1 Ap4e1 Apbb1ip Apcdd1 Apobec1 Armh4 Asb1 Asb7 Ascc2 Asic3 B3gnt7 Bbs12
Bcl2l12 Bicdl1 Bicdl2 Bloc1s6 Btbd16 Btbd17 Btbd18 Btbd7 Btg1 C1qtnf1 Cacna1c Cacna2d2 Cactin Calb1 Camk1d Cand1 Ccdc198 Ccl25 Ccl28 Ccn3 Ccno Ccr3 Cd38 Cd5 Cdca7l
Cdh11 Cdk12 Cdkn1a Celsr1 Cer1 Cfap161 Cfd Champ1 Chd5 Chd6 Chic2 Chmp2b Chst2 Chsy1 Ciao2b Cimap1b Clasp1 Clcnkb Cln8 Clnk Cnga3 Cnr2 Cog5 Col1a2 Col27a1
Col9a3 Crlf2 Crmp1 Csnk2a2 Cst6 Ctsa Cul5 Cul9 Cxcr4 Dcaf8 Dennd10 Dhcr7 Disp3 Dnase1l3 Dnmbp Duox2 Dusp16 Dusp8 Ebf1 Ebf2 Ebna1bp2 Eif2a Eif2d Eif2s1 Epha3
Ephb1 Eppin Esyt2 Extl3 Eya2 Fa2h Fah Fam124a Fam161b Fam167a Fam81a Fbrsl1 Fbxl5 Fbxo15 Fbxo25 Fcrla Fdx2 Fer Fgd5 Fgf20 Fhip2b Fmo3 Fmo5 Fsd2 Galnt13
Galr1 Gapvd1 Gdf6 Gjb4 Gls2 Gna15 Gnb4 Gnptab Golt1b Gp2 Gpatch3 Gpc1 Gpr83 Grik5 Gsg1l Gstcd Gsr H2bc4 Hacd3 Hddc3 Helq Hif1an Hs3st3b1 Iglon5 Il17a
Il17rc Il9 Inpp5j Ipo7 Irf4 Itch Itk Itpr3 Jak3 Katnal2 Kbtbd11 Kcna10 Kcnh8 Kcnn4 Kif13a Kif16b Klhl1 Klk8 Klrg2 Klrk1 Kmt2c Larp1 Lgi3 Lhx5 Lmod3
Lox Lrrc17 Lrrtm2 Luc7l Lyn Maf Malrd1 Mapkapk3 Marchf3 Mark4 Mboat2 Mc5r Mcts1 Mei4 Metrn Mettl23 Mfsd1 Mid1 Mid2 Mllt10 Mllt6 Mmp15 Mmp2 Mogat2 Mpig6b
Mpv17l2 Mtap Mtmr11 Myct1 Naa10 Naa50 Nadsyn1 Nalcn Nav1 Ncf1 Ncoa2 Ndrg3 Nemp1 Neurl4 Nfil3 Nhsl2 Nnmt Nol3 Nos3 Npy2r Nsa2 Nsmce1 Nt5e Nthl1 Nub1
Nucb1 Nup155 Oprl1 Id3 Pabpc5 Padi4 Pdcd6ip Pdcd7 Pde5a Pdgfc Pdik1l Pdk2 Pdlim7 Peli1 Pex26 Pglyrp4 Pi16 Pign Plcb1 Plcb2 Plce1 Pld4 Pnpla5 Podxl2 Pole2
Pomc Ppia Ppm1n Ppp2r5c Ppp4r3b Prkaa2 Prkab1 Prkg1 Proser2 Prss33 Prss35 Prss55 Psmb11 Pspc1 Pstpip1 Ptgis Pum1 Rabgap1 Rac1 Ranbp17 Rbbp4 Reln Retreg2 Rffl Rgl1
Rgs2 Rnase11 Rnase12 Rnase13 Rnd2 Rnf223 Rnf43 Ror1 Rpe Rpl12 Rtn4rl2 Rufy4 Ryk Sack1b Cd36 Scarb1 Scg5 Sec24b Sema4d Serpinb10 Shld1 Sirpa Six1 Slc11a1 Slc12a5 Slc26a9
Slc29a3 Slc2a5 Slc37a2 Slc3a1 Slc51b Slc9b1 Slit2 Smg6 Sphk1 Spred1 Spred2 Sptan1 Spz1 Srd5a2 Ssr1 Sstr2 St8sia6 Stag1 Stim1 Stoml1 Sugp1 Sun5 Susd6 Tagln2 Tbx3
Thbs2 Tiparp Tle4 Tmc7 Tmcc2 Tmem116 Tmem209 Tmem45a Tmem74 Tnfaip8l1 Tnn Tnxb Tph2 Trappc1 Trappc2l Trip6 Tspan32 Tyk2 Ube2f Ube2n Ubqln4 Ubtf Vcan Vps4a Vrk3
Wdfy3 Wipi1 Wnt2b Xpo5 Zbed4 Zc3h8 Zfand6 Zfat Zkscan7
